# endoplasmic reticulum membrane fusion

Organism: Dictyostelium discoideum
Source: Gene Ontology annotations
Aspect: biological process
Evidence codes: IBA biological aspect of ancestor

The joining of 2 or more lipid bilayer membranes that surround the endoplasmic reticulum.

Genes annotated directly (1):
- DDB_G0279823 (hypothetical protein): involved in, IBA

Identifier: GO:0016320
Synonyms: ER membrane fusion
Parent terms: is a endoplasmic reticulum organization; is a endoplasmic reticulum membrane organization; is a organelle membrane fusion
